TOV112D OVARY
Homo sapiens, Enrichr library Cancer Cell Line Encyclopedia

Set type: genes highly expressed in a cancer cell line relative to other lines
Resource: https://portals.broadinstitute.org/ccle/home

Genes (137):
ST6GALNAC6, KRT20, DIO2, PIP5K1A, SEMA3D, HOXC12, SGCG, CYB5B, GNAT3, CLDN11, ANKRD24, IZUMO2, EPHA3, TNFRSF19, JAM2, GPR162, ROCK1, PCDH18, SCN2A, KERA, SLC7A3, WIF1, CDH12, ABRA, LINC00327,
ZNF219, ZDHHC15, ZCCHC12, ADAMTS5, ATXN2, COBLL1, LAMA2, GLI1, APCDD1, FANCC, KRT12, LIX1, SLC25A48, MDFI, RPRML, PDE5A, CACNA1G, SYNPO2, ESX1, HES7, ZNF474, HTR7P1, NAB2, MEIS1, MMP10,
CYP1B1-AS1, PCM1, EPHA7, ANKFN1, HDAC9, MAB21L1, NDNF, MAP3K12, METTL3, CXCL14, ROBO2, A2M, GSG1, RP1-177G6.2, PRL, PDGFRL, ABCD2, M1AP, MAMSTR, LOC641365, ANKRD34A, RBM20, AXIN2, NLGN3, PCDHB3,
LAMC3, CNTNAP4, MIR1915HG, MEIS3, PRRT2, MYO16, DNM3OS, SLC38A11, HEY2, MGC27382, PDE4A, TMEM35A, CCDC102A, REEP2, OLFM3, SLC25A35, TBX2, MYOZ2, FUT9, FAM171A2, CUBN, EPYC, CHD8, NUDT10, DKK2,
DACT3, CDC50B, FAM171B, RIMS1, LOC100506122, FMN2, KRTAP4-7, VASH1, ZNF771, TEX15, HSD17B14, RUNX1T1, CEP112, RARB, LINC00314, TRIM48, RARG, TMEM132C, CALCRL, CD36, KRAS, SEC14L4, NCAM2, HOXB4, DNM3,
GCG, SLC17A7, SKIDA1, FGF11, FGF20, PIANP, CSRNP3, ZNF503-AS2, RASL10A, SIRT4, NR2F1, LSAMP
